Organism: Homo sapiens
Source: Harmonizome dataset TargetScan Predicted Conserved microRNA Targets
Set type: microRNA
Association: target gene-microRNA associations predicted using conserved miRNA seed sequences
Measurement: association by computational motif search

Genes (389):
FOXJ3, KCNA4, UBR1, SDK1, ELOVL7, DIAPH3, TSC22D2, ZBTB18, DOK6, CCDC28A, TBXT, ASH1L, ADCYAP1, RIMS1, STRBP, CRLF3, ISL1, ABCB10, FZD5, MIER3, ANAPC16, BICRAL, GXYLT1, MAP7D3, PRKCI,
EGR3, PRKAA2, CD164, PIGR, GBP5, TRHDE, LEF1, CEP43, SKIDA1, CGNL1, MFNG, MRTFA, KIAA1549, AHR, ARIH1, DAZAP1, SYT5, SLK, ELMOD2, RECK, PLXNC1, TPCN1, SLC41A1, EYA2, SMC4,
CD2AP, RNF207, TMEM98, TMX4, RTL9, PDGFRA, CAPS, PARD3, SOX14, PHACTR2, MECOM, GBA2, ZC3H6, TENM2, STK38L, INPP5J, OTX2, GOLM1, CC2D1A, SIX3, EPPIN, HES5, TGFBR2, PI4KA, ABHD13,
SH3D19, SEMA4G, PKNOX1, PURG, MCF2L2, MEGF8, S100PBP, RORB, NR2C2, NDRG4, CACNB3, ADD2, LAPTM4A, ZNF697, CNRIP1, PUS10, SLC35F5, FAM120C, SNRK, RNF6, RBM24, THRB, KCNH8, PCDH17, NTNG1,
DDAH1, FBXO30, EYA1, AGPAT3, SP4, ARHGAP26, SLC31A1, RASSF3, UPF3B, PARM1, MMS19, KCNJ2, HOXD13, SLC30A4, ABHD8, FBXO3, CACUL1, FURIN, NCOA1, TSPAN2, FAM91A1, FOXK2, OCRL, FZD4, ZNF609,
PRNP, RBPMS, THSD7B, SLC39A10, ARL4C, AFAP1L2, SETD7, ANKRD44, SOX6, UBE2N, APPL2, KBTBD8, INSIG1, ADRA2C, OTUD3, LGALSL, MEF2D, EFNB2, APC2, RBM25, ZNF398, NUDT10, CACNA1E, TMOD2, KCTD20,
AKAP10, CDH3, SLC16A6, DMXL1, PPARGC1A, TNRC18, TCAF1, GSK3B, ILDR2, SORCS1, NOL4, PIP5K1C, ETV5, CCNA2, DNAJC6, NSD2, UBE2Z, DCBLD2, CELF2, PGCKA1, ZNRF2, UBASH3B, FBXW7, FBXO41, GPR26,
SFMBT2, UBE3A, RAB35, KLF16, KLF3, AKAP12, PHACTR4, AHSA2P, ENPP6, LRP6, RYBP, CYP19A1, ARK2C, FBXL17, ANXA7, PPM1A, RMND1, TANC2, CDH6, NDN, CHMP7, CLASP1, FAM20B, ZNF800, SYNGAP1,
MOB4, PGGT1B, MAPK1IP1L, HSPE1-MOB4, ZNF827, PPP2R5C, ADGRL1, PLEKHA8, ZC3H4, SOX5, LCLAT1, WWP2, PTPRU, MINDY2, GATA2, SHC1, POU2F1, RPRD2, FGF7, NFIB, ARMC8, LPP, NHLH1, SLAIN2, ELK1,
CBFA2T3, ZBTB44, BCORL1, FBXW2, TOB2, KMT2D, ORC4, EFNA2, XPR1, OS9, SATB1, RBMS1, SCARB2, MFAP3L, LMO3, HAS3, CLYBL, NAV1, DPH6, BCL11A, CHD5, WEE1, SREK1, ZDHHC2, SCN5A,
EYA3, FCHSD2, SYNE2, ITGA2, RHOQ, ARID3B, TTBK1, CENPP, RAPH1, CHD7, CADM2, HMGA2, PHF19, AFF4, OTP, PPIL1, LAPTM5, FAM199X, SALL4, PPP2R2C, GFPT1, PKDCC, CUX1, LIN7C, RALGAPB,
RASSF8, TNPO3, ATP6V1C1, LAMTOR3, FADS2, NUMB, ROBO1, LARP4B, PNRC1, ZDHHC3, CECR2, PPP1R14B, ERGIC1, CDK13, RBMS3, ATG14, AKAP13, SOBP, CSRNP3, HOXA1, PEDS1-UBE2V1, ZNF704, UBE2V1, INO80D, C1orf21,
FLRT3, ANKH, MKNK2, GSE1, GLCE, TCF12, LPGAT1, RAPGEF5, CORO1C, NPAS2, LSAMP, TMEM135, FGF9, SMAD4, ZNF148, RXRA, DNAL1, ACOX1, PRDM16, PODXL, NPAS3, STXBP5L, SMPD3, ENAH, ZNRF1,
USP14, ESR1, TAB3, CAMK2G, REPS2, CEP85L, ERG, PITPNM2, GPR61, ZEB2, SPTBN1, RORA, TACC1, RAD23B, HEPACAM, KCNQ3, ARHGEF9, FRMD4A, AKAP6, HYCC2, PPARA, CLIP2, TLK1, PALM2AKAP2, PAX2,
XIAP, SEM1, GTPBP1, ABHD2, ARHGEF12, RAPGEF1, DCAF10, SYNCRIP, NEUROD2, CCSAP, SCAI, KIF1B, BEND3, TBC1D15, PCDH7, SGMS2, CERK, PDE4D, UBE2H, PI4K2A, DCP2, REST, CBX2, TMTC3, ANKRD52,
CPEB3, NFIA, ZCCHC14, DLG2, MTMR3, SLC36A1, MAPT, NR5A2, NOL4L, GRIK3, MAP3K13, CPEB2, ZCCHC24, BTBD7

Gene list: hsa-miR-219-5p
Link: http://www.targetscan.org/cgi-bin/targetscan/vert_70/targetscan.cgi?mirg=hsa-miR-219-5p
